Disease: duodenal ulcer
Species: Saccharomyces cerevisiae S288C
Database: Alliance of Genome Resources disease annotations
Description: A PEPTIC ULCER located in the DUODENUM.
Identifier: DOID:1724
Synonyms: Curling's ulcer; Curling's ulcers; Curling ulcer; duodenal ulcers; stress ulcer
Parent terms: is a peptic ulcer disease
Evidence codes: IEA electronic annotation

Associated genes (4):
- TRE1 (Tre1p): marker via orthology, IEA based on Tfrc (Rno)
- SMF2 (divalent metal ion transporter SMF2): marker via orthology, IEA based on Slc11a2 (Rno)
- SMF3 (putative divalent metal ion transporter SMF3): marker via orthology, IEA based on Slc11a2 (Rno)
- SMF1 (divalent metal ion transporter SMF1): marker via orthology, IEA based on Slc11a2 (Rno)
